microRNA set: PIK3AP1
Species: Homo sapiens
Database: miEAA, miRTarBase mature

microRNAs (4):
hsa-miR-106b-5p hsa-miR-32-5p hsa-miR-92a-3p hsa-miR-92b-3p
